# RPL21P133

Organism: Homo sapiens
Source: miEAA, NPInter mature

microRNAs (21):
hsa-miR-106a-3p hsa-miR-106b-3p hsa-miR-142-3p hsa-miR-20b-3p hsa-miR-302a-3p hsa-miR-302b-3p hsa-miR-302d-3p hsa-miR-302e hsa-miR-372-3p hsa-miR-373-3p hsa-miR-519d-3p hsa-miR-520a-5p hsa-miR-520b-3p hsa-miR-520c-3p hsa-miR-520d-5p hsa-miR-520e-3p hsa-miR-520f-3p hsa-miR-526b-3p hsa-miR-5590-3p hsa-miR-760 hsa-miR-93-3p
